Gene set: Tick-Borne Encephalitis
Species: Homo sapiens
Database: Harmonizome dataset DisGeNET Gene-Disease Associations
Description: A viral infectious disease that results_in inflammation located_in brain, has_material_basis_in Tick-borne encephalitis virus, which is transmitted_by Ixodes ticks. The infection has_symptom drowsiness, has_symptom confusion, has_symptom sensory disturbances, and has_symptom paralysis. (Human Disease Ontology, DOID_0050175)
Link: https://www.disgenet.org/browser/0/1/0/C0014061
Set type: disease
Association: gene-disease associations curated from genetic association studies
Measurement: genetic association by data aggregation from genome-wide association and other genetic association studies

Genes (56):
- ANXA13 (annexin A13)
- ARID1B (AT-rich interaction domain 1B)
- AVP (arginine vasopressin)
- CCL2 (C-C motif chemokine ligand 2)
- CCL20 (C-C motif chemokine ligand 20)
- CCL3 (C-C motif chemokine ligand 3)
- CCL4 (C-C motif chemokine ligand 4)
- CCL4L1 (C-C motif chemokine ligand 4 like 1)
- CCL4L2 (C-C motif chemokine ligand 4 like 2)
- CCL5 (C-C motif chemokine ligand 5)
- CCR5 (C-C motif chemokine receptor 5)
- CD209 (CD209 molecule)
- CD48 (CD48 molecule)
- CRP (C-reactive protein)
- CSF2 (colony stimulating factor 2)
- CXCL1 (C-X-C motif chemokine ligand 1)
- CXCL2 (C-X-C motif chemokine ligand 2)
- CXCL8 (C-X-C motif chemokine ligand 8)
- CXCL9 (C-X-C motif chemokine ligand 9)
- CXCR2 (C-X-C motif chemokine receptor 2)
- DSC3 (desmocollin 3)
- ENO2 (enolase 2)
- ERVW-1 (endogenous retrovirus group W member 1, envelope)
- GC (GC vitamin D binding protein)
- HMGB1 (high mobility group box 1)
- HSPA4 (heat shock protein family A (Hsp70) member 4)
- IFNAR1 (interferon alpha and beta receptor subunit 1)
- IFNL3 (interferon lambda 3)
- IL10 (interleukin 10)
- IL17F (interleukin 17F)
- IL1B (interleukin 1 beta)
- IL2 (interleukin 2)
- IL22 (interleukin 22)
- IL5 (interleukin 5)
- IRF3 (interferon regulatory factor 3)
- IVNS1ABP (influenza virus NS1A binding protein)
- LAMC2 (laminin subunit gamma 2)
- LTF (lactotransferrin)
- MAPT (microtubule associated protein tau)
- MIF (macrophage migration inhibitory factor)
- MMP9 (matrix metallopeptidase 9)
- OASL (2'-5'-oligoadenylate synthetase like)
- PEPD (peptidase D)
- PTPN11 (protein tyrosine phosphatase non-receptor type 11)
- RAF1 (Raf-1 proto-oncogene, serine/threonine kinase)
- RSAD2 (radical S-adenosyl methionine domain containing 2)
- S100A1 (S100 calcium binding protein A1)
- S100B (S100 calcium binding protein B)
- SAT1 (spermidine/spermine N1-acetyltransferase 1)
- STS (steroid sulfatase)
- TIA1 (TIA1 cytotoxic granule associated RNA binding protein)
- TIAL1 (TIA1 cytotoxic granule associated RNA binding protein like 1)
- TLR2 (toll like receptor 2)
- TLR3 (toll like receptor 3)
- TNF (tumor necrosis factor)
- TNFRSF11A (TNF receptor superfamily member 11a)
